# mast cell differentiation

Organism: Sus scrofa
Source: Gene Ontology annotations
Aspect: biological process
Evidence codes: ISS sequence or structural similarity

The process in which a relatively unspecialized myeloid precursor cell acquires the specialized features of a mast cell. A mast cell is a cell that is found in almost all tissues containing numerous basophilic granules and capable of releasing large amounts of histamine and heparin upon activation.

Genes annotated directly (1):
- KIT (KIT proto-oncogene, receptor tyrosine kinase): involved in, ISS

Identifier: GO:0060374
Parent terms: is a myeloid leukocyte differentiation
